Organism: Mus musculus
Source: Enrichr library MGI Mammalian Phenotype 2017
Set type: genes associated with a phenotype

Genes (11):
Ptger1, Bdnf, Nos1, Grn, Adora2a, Maoa, Il6, Zeb1, Tph2, Comt, Htr1b

Set: MP:0001354 increased aggression towards males
